# cytoplasmic ribonucleoprotein granule

Organism: Dictyostelium discoideum
Source: Gene Ontology annotations
Aspect: cellular component
Evidence codes: IBA biological aspect of ancestor

A ribonucleoprotein granule located in the cytoplasm.

Genes annotated directly (2):
- DDB_G0267596 (hypothetical protein): is active in, IBA
- DDB_G0276713 (hypothetical protein): is active in, IBA

Further genes annotated to more specific terms (42):
agnA, agnB, agnC, agnD, agnE, atxn2, cotA, dcp2, DDB_G0268244, DDB_G0269778, DDB_G0272056, DDB_G0272748, DDB_G0273137, DDB_G0273617, DDB_G0275289, DDB_G0277957, DDB_G0278757, DDB_G0281279, DDB_G0284217, DDB_G0284577, DDB_G0285269, DDB_G0285435, DDB_G0286697, DDB_G0287243, DDB_G0287979,
DDB_G0288241, DDB_G0288469, DDB_G0289333, DDB_G0289453, DDB_G0291015, DDB_G0292914, DDB_G0292932, ddx6, DG1040, efa1G, helC, lsm1, lsm3, lsm4, lsm6, pan2, snrpG

Identifier: GO:0036464
Parent terms: is a ribonucleoprotein granule; part of cytoplasm
Child terms with annotated genes: P-body (29); cytoplasmic stress granule (8); P granule (6); cytoplasmic U snRNP body (1)
